GO term: mRNA splicing, via spliceosome
Species: Caenorhabditis elegans
Database: Gene Ontology annotations
Description: The joining together of exons from one or more primary transcripts of messenger RNA (mRNA) and the excision of intron sequences, via a spliceosomal mechanism, so that mRNA consisting only of the joined exons is produced.
Identifier: GO:0000398
Synonyms: nuclear mRNA splicing, via spliceosome
Parent terms: is a RNA splicing, via transesterification reactions with bulged adenosine as nucleophile; is a mRNA processing
Child terms with annotated genes: spliceosomal complex assembly (22); mRNA trans splicing, via spliceosome (16); alternative mRNA splicing, via spliceosome (13); spliceosomal snRNP assembly (16); spliceosomal complex disassembly (3); spliceosomal conformational changes to generate catalytic conformation (6); mRNA cis splicing, via spliceosome (24)
Aspect: biological process
Evidence codes: IBA biological aspect of ancestor; IC inferred by curator; IDA direct assay; IEA electronic annotation; ISS sequence or structural similarity; NAS non-traceable author statement

Genes annotated directly (19):
- cacn-1 (Splicing factor Cactin): involved in, ISS
- ncbp-1 (Nuclear cap-binding protein subunit 1): involved in, NAS PMID:8069914
- rsp-6 (putative splicing factor, arginine/serine-rich 6): involved in, ISS PMID:10747030
- rsp-8 (RNA-binding protein;RRM domain-containing protein): involved in, IBA; ISS PMID:10747030
- ccdc-12 (Coiled-coil domain-containing protein 12): involved in, IC PMID:38925148
- snrp-200 (U5 small nuclear ribonucleoprotein 200 kDa helicase): involved in, ISS
- smu-1 (Smu-1 suppressor of mec-8 and unc-52 protein): involved in, IEA; ISS
- ptb-1 (RRM domain-containing protein): involved in, ISS PMID:10747030
- mog-2 (putative U2 small nuclear ribonucleoprotein A'): involved in, IDA PMID:21504747; IEA; IBA
- rsp-1 (putative splicing factor, arginine/serine-rich 1): involved in, ISS PMID:10747030
- zfr-1 (DZF domain-containing protein): acts upstream of or within positive effect, IC
- rsp-7 (putative splicing factor, arginine/serine-rich 7): involved in, ISS PMID:10747030
- rsp-5 (putative splicing factor, arginine/serine-rich 5): involved in, ISS PMID:10747030
- ncbp-2 (Nuclear cap-binding protein subunit 2): involved in, NAS PMID:8069914; IBA
- rsp-4 (putative splicing factor, arginine/serine-rich 4): involved in, NAS PMID:10906451; ISS PMID:10747030
- hrpa-1 (Heterogeneous nuclear ribonucleoprotein A1): involved in, IBA; ISS PMID:10747030
- cwc-15 (Spliceosome-associated protein CWC15 homolog): involved in, IEA; ISS
- rsp-2 (putative splicing factor, arginine/serine-rich 2): involved in, ISS PMID:10747030
- lsm-4 (putative U6 snRNA-associated Sm-like protein LSm4): involved in, IEA; ISS

Genes annotated directly: involved in, IBA (43):
rnf-113, casc-3, F33D11.10, rnp-5, ubl-5, smu-2, sap-49, sqd-1, pgl-1, mog-1, ctnb-1, mog-3, bud-13, rnp-3, ddx-46, rnp-7, nova-1, rbm-42, prp-40, pmlr-1, sftb-2, eif-4A3, dbr-1, T23G11.4, teg-4,
wdr-83, rbm-5, mina-1, cwf-19L1, hel-1, snu-13, mfap-1, R05D3.8, cwf-19L2, mett-10, tofu-7, sacy-1, lsm-5, snr-2, cyn-12, rnp-2, bud-31, eftu-2

Genes annotated directly: involved in, IEA (19):
- uaf-1 (Splicing factor U2AF 65 kDa subunit)
- stip-1 (Septin and tuftelin-interacting protein 1 homolog;Tuftelin interacting protein N-terminal domain-containing protein)
- rbm-17 (Splicing factor 45)
- snrp-3 (U1 small nuclear ribonucleoprotein C)
- prp-9 (Matrin-type domain-containing protein)
- cus-2 (17S U2 SnRNP complex component HTATSF1)
- ZK1307.9 (Coiled-coil domain-containing protein 130 homolog)
- lsm-7 (U6 snRNA-associated Sm-like protein LSm7)
- snu-66 (SNU66/SART1 family protein)
- sluh-7 (Pre-mRNA-splicing factor SLU7)
- snr-4 (putative small nuclear ribonucleoprotein Sm D2)
- emb-4 (AAA_12 domain-containing protein;DNA2/NAM7 helicase-like C-terminal domain-containing protein;Intron-binding protein aquarius)
- snr-6 (putative small nuclear ribonucleoprotein E)
- skp-1 (mammalian SKIP (Ski interacting protein) homolog)
- wbp-4 (U1-type domain-containing protein)
- yju-2 (Splicing factor YJU2)
- mog-7 (GCF C-terminal domain-containing protein)
- sfa-1 (Branchpoint-bridging protein)
- prp-8 (Pre-mRNA-splicing factor 8 homolog)

Genes annotated directly: involved in, IBA; IEA (4):
- ddx-23 (putative ATP-dependent RNA helicase DDX23)
- gut-2 (U6 snRNA-associated Sm-like protein LSm2)
- prp-38 (Pre-mRNA-splicing factor 38)
- Y108G3AL.2 (Pre-mRNA-splicing factor 38)

Genes annotated directly: involved in, IEA; IBA (22):
lsm-3, prp-3, phf-5, mog-5, prp-31, snr-7, snu-23, rbmx-2, syf-1, Y54G2A.12, prp-19, gkow-1, prp-17, dib-1, prp-6, snr-5, cdc-5L, plrg-1, uaf-2, lsm-6, lsm-8, syf-3

Complexes and other annotated entities (1):
- Nuclear cap-binding complex: involved in, NAS PMID:8069914

Further genes annotated to more specific terms (57):
- sup-12 (RRM domain-containing protein)
- xol-1 (XO lethal protein 1)
- sls-2.11 (ncRNA)
- dnj-22 (J domain-containing protein)
- sls-2.4 (ncRNA)
- luc-7L (LUC7-related splicing factor homolog)
- isy-1 (Protein isy-1)
- sls-2.1 (ncRNA)
- etr-1 (RRM domain-containing protein)
- luc-7L3 (Luc7-like protein 3)
- prp-18 (Pre-mRNA-splicing factor 18)
- Y119D3B.12 (LUC7 related splicing factor homolog;Luc7-like protein 3)
- snr-1 (Small nuclear ribonucleoprotein Sm D3)
- sls-2.15 (ncRNA)
- rnp-6 (Poly(U)-binding-splicing factor rnp-6)
- Y54G2A.13 (ShKT domain-containing protein)
- let-858 (Pre-mRNA-splicing factor CWC22 homolog)
- sls-2.5 (ncRNA)
- sde-2 (Replication stress response regulator SDE2)
- syf-2 (Pre-mRNA-splicing factor syf-2)
- sls-2.13 (ncRNA)
- F07D3.3 (RRM domain-containing protein)
- B0205.15 (ncRNA)
- ddx-17 (RNA helicase)
- tofu-2 (Schlafen-like protein 2)
- sls-2.16 (ncRNA)
- smi-1 (Gem-associated protein 2)
- D1007.4 (AD domain-containing protein)
- sls-2.7 (ncRNA)
- spk-1 (Serine/threonine-protein kinase spk-1)
- sls-2.14 (ncRNA)
- T12A2.21 (uncharacterized protein)
- F10E9.5 (uncharacterized protein)
- F28C1.1 (Suppressor of white apricot N-terminal domain-containing protein)
- fox-1 (Sex determination protein fox-1)
- bcas-2 (Pre-mRNA-splicing factor SPF27)
- repo-1 (Splicing factor 3A subunit 2)
- hrpu-1 (B30.2/SPRY domain-containing protein)
- rsp-3 (putative splicing factor, arginine/serine-rich 3)
- prp-39 (Pre-mRNA-processing factor 39)
- prp-4 (Pre-mRNA processing factor 4 (PRP4)-like domain-containing protein)
- sls-2.6 (ncRNA)
- F40F8.11 (NADAR domain-containing protein)
- unc-75 (RRM domain-containing protein)
- F10B5.2 (Protein AAR2 homolog)
- teg-1 (GYF domain-containing protein)
- C24H11.5 (Gem-associated protein 7)
- pqbp-1.1 (WW domain-containing protein)
- snr-3 (Sm domain-containing protein;putative small nuclear ribonucleoprotein Sm D1)
- usp-39 (Ubiquitin carboxyl-terminal hydrolase 39)
- prpf-4 (Serine/threonine-protein kinase PRP4 homolog)
- mel-46 (ATP-dependent RNA helicase;Helicase C-terminal domain-containing protein)
- sftb-1 (Splicing factor 3B subunit 1 domain-containing protein)
- swp-1 (Protein SWAP;SURP motif domain-containing protein;Suppressor of white apricot N-terminal domain-containing protein)
- sls-2.3 (ncRNA)
- sls-2.10 (ncRNA)
- F36H12.65 (ncRNA)
